# cell wall mannoprotein biosynthetic process (GO:0000032)

Organism: Saccharomyces cerevisiae
Source: YeastEnrichr library GO Biological Process 2018
Set type: genes annotated to a Gene Ontology biological process

Genes (19):
- ANP1 (Anp1p)
- GON7 (chromatin DNA-binding EKC/KEOPS complex subunit GON7)
- HOC1 (alpha-1,6-mannosyltransferase)
- KRE2 (alpha-1,2-mannosyltransferase KRE2)
- KTR1 (alpha-1,2-mannosyltransferase KTR1)
- KTR2 (mannosyltransferase KTR2)
- KTR3 (mannosyltransferase KTR3)
- KTR4 (putative mannosyltransferase)
- KTR5 (putative mannosyltransferase)
- KTR6 (putative mannosyltransferase)
- KTR7 (putative mannosyltransferase)
- MNN10 (alpha-1,6-mannosyltransferase)
- MNN9 (mannosyltransferase complex subunit MNN9)
- PMI40 (mannose-6-phosphate isomerase PMI40)
- PSA1 (mannose-1-phosphate guanylyltransferase)
- VAN1 (Van1p)
- VMA9 (H(+)-transporting V0 sector ATPase subunit e)
- YEH2 (sterol esterase)
- YUR1 (mannosyltransferase YUR1)
